# Frequency of memory loss due to drinking alcohol in last year 20408

Organism: Homo sapiens
Source: Enrichr library UK Biobank GWAS v1
Set type: genes mapped to variants associated with a trait
Resource: https://www.ukbiobank.ac.uk/tag/gwas/

Genes (13):
- WDR72 (WD repeat domain 72)
- GYPC (glycophorin C (Gerbich blood group))
- SPOCK3 (SPARC (osteonectin), cwcv and kazal like domains proteoglycan 3)
- OR13F1 (olfactory receptor family 13 subfamily F member 1)
- DNTTIP2 (deoxynucleotidyltransferase terminal interacting protein 2)
- ARFGEF3 (ARFGEF family member 3)
- CDH9 (cadherin 9)
- TRAPPC9 (trafficking protein particle complex subunit 9)
- INPP4B (inositol polyphosphate-4-phosphatase type II B)
- ADH1B (alcohol dehydrogenase 1B (class I), beta polypeptide)
- PTPRM (protein tyrosine phosphatase receptor type M)
- MKKS (MKKS centrosomal shuttling protein)
- PRKAR1A (protein kinase cAMP-dependent type I regulatory subunit alpha)
